# Primary hypothyroidism

Organism: Homo sapiens
Source: Human Phenotype Ontology gene annotations

A type of hypothyroidism that results from a defect in the thyroid gland.

Genes with this phenotype in their diseases (6):
- STAT1 (signal transducer and activator of transcription 1): STAT1-related autoimmune enteropathy and endocrinopathy-susceptibility to chronic infections syndrome (ORPHA:391487, frequent)
- ALMS1 (ALMS1 centrosome and basal body associated protein): Alström syndrome (ORPHA:64, occasional)
- DDOST (dolichyl-diphosphooligosaccharide--protein glycosyltransferase non-catalytic subunit): DDOST-CDG (ORPHA:300536, very rare)
- UBR1 (ubiquitin protein ligase E3 component n-recognin 1): Johanson-Blizzard syndrome (OMIM:243800, 1/1)
- RNU6ATAC (RNA, U6atac small nuclear): Mendez-Johnson immunoneurologic syndrome (OMIM:621585, 1/1)
- CTNS (cystinosin, lysosomal cystine transporter): nephropathic cystinosis (OMIM:219800, 4/15)

Identifier: HP:0000832
Parent terms: is a Hypothyroidism
